Organism: Homo sapiens
Source: Harmonizome dataset GlyGen Glycosylated Proteins
Set type: glycan
Association: protein-ligand (chemical) associations curated from protein association studies
Measurement: association by literature curation

Genes (39):
A2M, ACE2, ANPEP, APOB, C3, C4A, C4B, CD63, COL6A2, CPE, DPP4, ERLIN1, ERLIN2, FCGBP, FKBP9, HPX, IGHA1, IGHA2, IGHG2, IGHM, ITIH4, KLK3, LAMP1, LAMP2, M6PR,
MOGS, NCAN, NRG1, OS9, PON1, PTGS2, QSOX1, SIRPA, SORT1, STT3A, STT3B, TMEM87A, TSPAN1, ZHX1

Gene set: G01650EU
Link: https://glygen.org/glycan/G01650EU
